Organism: Homo sapiens
Source: Biocyc, Enrichment Map gene sets

Genes (18):
ACO2, CS, DLD, DLST, FH, IDH3A, IDH3B, IDH3G, MDH1, MDH2, OGDH, SDHA, SDHB, SDHC, SDHD, SUCLA2, SUCLG1, SUCLG2

Pathway: TCA cycle
Identifier: PWY66-398
